# FLYWCH1 (FLYWCH-type zinc finger 1)

Organism: Homo sapiens
Source: ChEA3 tissue library, lymphatic
Content: genes co-expressed with the factor in samples of this tissue

Co-expressed genes (300):
FHIP2B, MAP3K10, ZNF276, GIGYF1, D2HGDH, SIN3B, FAM229A, POLRMT, KMT2B, FBRSL1, NISCH, CSNK1G2, CBX7, SNRNP70, BICRA, JMJD7-PLA2G4B, NTN5, TUBGCP6, PPP6R2, INO80E, CC2D1A, BTBD2, NFKB2, DNHD1, TMEM259,
LENG8, EML3, HDAC10, ENGASE, ZNF513, SBNO2, TNK2, CCNL2, REXO1, ARHGEF1, NPEPL1, IL11RA, FHIP1B, SH2B1, ANAPC2, LLGL2, CSNK1D, ZNF783, RP11-274B21.3, MAPK8IP3, LOC440461, LZTR1, MLLT6, RASAL3, ZFTRAF1,
STK11, SGSM2, ABHD17A, BRF1, RP11-274B21.4, KIFC2, TYSND1, LMF2, RP4-816N1.8, CTDSP1, CAPN15, TMEM86B, PRSS53, CAPN10, DRD4, TAFAZZIN, MINK1, FAM193B, RAB11FIP3, POU6F1, UNKL, IFFO1, KHNYN, KLHL17, CIC,
TMEM129, AKAP8L, TRAPPC12, ZBTB40, POFUT2, RXRB, LRP5L, ZNF707, IDUA, CHKB, NLRP1, TRAPPC14, NLRC5, YJU2B, DCAF15, PNKP, TRIM66, CAPS, LRSAM1, FZR1, ULK3, ATP13A1, MAN1B1, HIP1R, ZNF865,
RNF31, MZF1, MOGS, TAF1C, LRCH4, FBRS, ATAD3B, ZNF517, SLC12A9, TRIM11, ANKK1, FBXO44, TSC2, HCG4, PITPNM1, LEMD2, GLI4, ECHDC2, WASH2P, HEXD, ZNF598, TNFRSF14, MUM1, PCED1A, TBKBP1,
CLCN7, NAGPA, RNF44, POU5F1P3, ULK1, ARHGAP45, AMDHD2, RNPEPL1, FBXL6, IKBKB, TEKTIP1, ABHD16B, WASHC1, VPS4A, ABTB1, NPIPA1, STIMATE-MUSTN1, MRNIP, ATG4D, PNPLA2, SLC25A28, SUN2, FMNL1, ANKRD13D, KB-1572G7.5,
CACTIN, PILRB, RFNG, PPP1R12C, CYBA, MIB2, MAP4K2, AKAP17A, RP4-669L17.8, ZFYVE27, DUS1L, BCL9L, SPG7, PHRF1, FCSK, HSF1, DDX51, TEPSIN, PARP12, TSC22D4, GMEB2, IRF3, ZDHHC8, LMF1, SHFL,
ABCB8, DNAH1, SLC38A10, PCNX3, NBEAL2, RP11-347C12.12, SIRT7, WASH6P, IGSF8, DNM2, CCDC88B, ASPSCR1, CCDC17, TRADD, RALGDS, ZNF444, BTN3A1, TCF25, PIANP, MAP3K11, TMEM175, PLA2G4B, NSUN5P1, RP11-231C14.4, SAFB2,
ZNF76, INTS11, KLHDC4, ZFYVE28, INPP5E, E4F1, CROCC, DHX34, OGFR, WASH7P, TPGS1, SYMPK, SLC25A42, ATG16L2, EEIG1, GHDC, UBAP1L, DVL1, B4GALT7, SELENOO, WASH5P, CCDC61, BCL3, FCHSD1, FBXW4,
MXD4, ANTKMT, CDK10, MED15, CDAN1, DGKQ, CTBP1, BRD9, RTEL1-TNFRSF6B, MRI1, MAP2K2, GTPBP6, FASTK, CC2D1B, MFSD12, TNK1, SLC2A4RG, RHOT2, SCNN1D, ANKS3, STX16-NPEPL1, MAN2C1, SETD1A, ARFGAP1, STX1B,
PTOV1, APBA3, GDPD3, PKD1P1, RETREG2, RP11-261C10.7, R3HDM4, RSAD1, KAT2A, SIPA1, CYTH1, AP5Z1, ZNF862, RNF166, DCAF8, NOXA1, APC2, SBF1, CNNM3, ALDH16A1, PBXIP1, SFI1, VMAC, CDK11A, UNC5CL,
ABCA7, UBALD1, KAT8, EHBP1L1, MIA, MAU2, GGT7, GDPD5, MIGA2, DOT1L, PIEZO1, SHARPIN, RUSF1, CIAO3, EME2, UPF1, AC004985.12, DLST, PCSK7, RP11-958N24.1, DENND4B, PIGG, PACS2, ANKMY1, SETD1B
